# bile acid conjugation

Organism: Mus musculus
Source: Gene Ontology annotations
Aspect: biological process
Evidence codes: IEA electronic annotation; ISO sequence orthology

The process in which bile acids are covalently linked to taurine or glycine.

Genes annotated directly (1):
- Baat (bile acid-Coenzyme A: amino acid N-acyltransferase): involved in, ISO; IEA

Identifier: GO:0002152
Parent terms: is a bile acid metabolic process
